scapuloperoneal spinal muscular atrophy
Xenopus laevis, Alliance of Genome Resources disease annotations

A motor neuron disease characterized by progressive scapuloperoneal atrophy and weakness, laryngeal palsy, congenital absence of muscles and in some cases developmental abnormalities of the bones that has material basis in heterozygous mutation in the TRPV4 gene on chromosome 12q24.11.

Identifier: DOID:0111552
Synonyms: neurogenic scapuloperoneal amyotrophy, New England type; scapuloperoneal form of spinal muscular atrophy; scapuloperoneal neuronopathy; spinal muscular atrophy, scapuloperoneal form; SPSMA
Parent terms: is a autosomal dominant disease; is a spinal muscular atrophy
Evidence codes: IEA electronic annotation

Associated genes (2):
- trpv4.L (transient receptor potential cation channel, subfamily V, member 4 L homeolog): implicated via orthology, IEA based on TRPV4 (Hsa)
- trpv4.S (transient receptor potential cation channel, subfamily V, member 4 S homeolog): implicated via orthology, IEA based on TRPV4 (Hsa)
